# Foxf1 (forkhead box F1)

Organism: Mus musculus
Source: ChIP-Atlas target genes
Method: ChIP-seq peaks within 1 kb of the transcription start site, averaged over public experiments; at most 1,000 genes are listed

Genes ranked by mean peak score (1000):
Mtmr14 Prr18 Zap70 Frg1 Pcmtd2 Zfp229 Taf13 Gprc6a 6430548M08Rik Gbp10 Nfatc1 Sh3d19 Foxl1 Polr2a Mink1 F2rl3 Il16 Zfp212 Fcgr3 Gcc2 Septin7 Unc50 Myo18a Coa5 Imp3
Abhd4 Dhx40 Acvr1b Art5 Sike1 Plvap Slc25a18 Myl3 D630045J12Rik Sema4d Zfp975 Slc9a1 Yipf4 Ramac H3f3b Glb1l3 Ric8a Bet1l Fhit Frat1 Cpm Pik3ca Ypel3 Frat2 4930550C14Rik
Fas Adipor2 Prpf38a Orc1 Tspan4 Arl15 Sbf2 Trim56 Taf4 Hnrnpab Psmf1 Ctdsp2 Cers5 Gadd45b Klhl6 Peli2 Mapk3 Zswim4 Eapp Jpt1 Srsf7 Nfatc2 Map2k1 Vegfa Insig1
Calm1 Vta1 Igfbp1 Bcas3 Mapk1 Paip2 Ccdc28a Pde4b Pou2af2 Dgat2 Ulk2 Rplp0 Krtap10-4 Gbp11 Aplp2 Prdx1 Gnai3 Ddit4 Ace3 Sass6 Gng12 Nr1h2 Ces2b Tpi1 Wdtc1
Tmem71 Ccdc60 Prkacb Hipk1 Tprg1l Rsrc2 Kntc1 Sft2d1 Spg11 Glul Tek Gtf2a1 Pik3cb Tspan13 Klhdc2 Gpr146 Eif4g2 Ubald1 Taok1 Crebl2 Cbll1 Psen2 Sesn2 Arl6ip1 Btbd3
Notch4 Cpeb2 Eef1a1 Slc25a15 Cds2 Zbtb10 H3c15 H3c14 H2ac19 H2ac18 Ier5 Ttc33 Sephs2 Sash1 Uhrf2 Wwtr1 Smad5 Hexim2 Vps35 Ppm1b Orc6 Mcf2l Art4 Tdo2 Arap3
Ubl7 Oga Tmem203 Ndor1 Haus1 Csrnp2 Atp5f1a Marchf2 Dnajc8 Atp5if1 Ubc Oaz1 Ccni 2010109A12Rik Kiz Slc5a6 H4c3 Atraid Ppp1ca Cyb561 H2ax Kmt5c Rpl3 Pot1a Mrtfb
Spty2d1 Lats2 Kmt5b Eif3j2 Eif3j1 Cdc42 P4ha1 Slc25a51 Baz2b Spsb1 Ankrd13c Cenpa H1f0 Clk1 Brpf3 Dnajb9 Styxl1 Mdh2 Pcf11 Klhl38 Sirt1 Lrrc28 Hsp90aa1 Dspp Rpf1
Rnf26 Kat6a Ythdc1 Tango2 Arvcf Washc4 Slc25a4 Lrrc36 Osbpl5 Ing1 Xpo7 AW549877 Peli1 Ints6 Mat2a Aph1a Serf2 Ppp1cb Frmd6 Trmt13 Rmi1 Hnrnpk Poli Iffo2 Kdm5a
Arrdc2 H1f2 Faf2 Efnb1 Rfesd Sgms1 Mphosph9 Mtrfr Dgke Uqcc6 Srsf3 Rps27rt Rab13 Mylip Cyp2ab1 Tfap4 Ftl1 Btbd8 Rsrp1 Zfand6 Srrm2 Utp14b Tmem209 Ssmem1 Rnf10
Elk3 Acsl3 Acer3 Pierce2 Ccpg1 Abca1 Tmed9 B2m Tmem258 Hspa5 Fen1 Ociad1 Gfpt1 Rraga Osbpl11 Secisbp2l F2rl2 Clk4 Btg1 BC049762 Rtn4 Rasgef1b Pan3 H1f4 Abhd17a
Srsf5 Pdk4 Neil1 Junb Baiap2 Tsc22d1 Tbc1d15 Ctsl Twsg1 Selenop Plcb2 Wipi2 Eola1 Adk Zfp282 Selenok Pxn Iscu Hnrnpa0 Cnnm3 Osbpl2 Arhgap12 Wasf2 Sf3b4 Rps14
Oxa1l Mbnl2 Arf1 Gss Tsc1 BC005537 Mcl1 Hsd17b7 Maz Ubxn7 Asmt Pdss2 Dnaja1 Cnbp Sgip1 Slc26a11 Sgsh Nedd9 Marcksl1 Gm45927 Clk2 Tex26 Nup153 Nrbp1 Pnrc1
Sub1 Pnliprp2 Rbpms Ldlrad4 Calr Rps19 Pank4 Grap Gemin7 Sbf1 Rnf145 Fam53c Cyth2 Xk Hif1a Defb30 Krt19 Btg2 Clic4 Timp3 Taf5 Scrn3 Rabgef1 Ppm1g Cirsr
Vamp2 Eci2 Zfand5 Klhdc8b Ccdc71 Tbck Fgfr3 Dhx9 Cdadc1 Aimp1 Wdr76 Mfap1a Isoc2b Gpn3 Fam216a Susd6 Pdia3 Ier3ip1 Catsper2 Bzw1 Zbtb5 Rc3h2 Hmgb1 Fam32a Dpysl3
Calu Terf2ip Kars1 Zfp69 Sfxn3 Luc7l2 Creb3l2 Wdr45 Rbbp6 Gtf2f1 Abcg3 Ubxn10 Pla2g2c Nsfl1c Ndel1 Ibtk Gtf2b Arf3 Tsg101 Map2k2 Gtf3c6 Cavin2 Traf7 Psma6 Lgmn
Arih1 Acin1 1700123O20Rik Pdlim7 Ist1 Hdlbp Dipk2a Wnt5a Taf6 Cnpy4 Phykpl Glce Arl4d Gpr4 Cop1 Tef Dpf2 Dipk2b Kdm1a Etv3 Zbtb9 Necap1 Map2k4 Ing3 Mturn
Ldha Cactin Zfp408 Por Pik3r1 Etfa Apc Rnf19b Zfc3h1 Zc3h13 Thap2 Pkp4 Ccdc148 Atg4d Whamm Vcpip1 Rab10 Mmadhc Bnip3 Snw1 Rnase2b Grb10 Fbxo46 Dnajb1 Slc3a2
G0s2 Adprh Abcg2 Wdr77 Med17 Irs2 Atp5pb Slc25a3 Rbm25 Tyw2 Slc31a2 Selenot Ints13 Gadd45g Fgfr1op2 Eif4h Ddb1 Cyp2j9 Akr1c13 Tspan8 Tbc1d5 Herpud1 Cacnb2 Nav3 Cpsf4l
Col6a2 2310009B15Rik Mpzl1 Insr Gm527 Phaf1 Rpl13a Pja2 Tmem52b Psmd7 Mtfr1l Ercc6l2 Pum2 Nrdc Thoc2 Ppp2cb Eif4a1 Itpkb Grp Fcgrt Srsf2 Slc39a10 Rybp Mfsd11 Uso1
G3bp2 Col5a2 Selenof S100a11 Hs2st1 Hapstr1 Vps26b Ptms Ncapd3 Tmem232 Ndrg1 Dusp10 1700056E22Rik Zfp60 Rpl10 Ppp4r2 Mib1 Jarid2 Gls Fam117a Atp1a1 Arl4a Zfp207 Tjp2 Rtn3
Plekhh2 Stxbp3 Tcf7l1 Nucleolin Itpr1 Fsbp Fnbp1l Ssbp1 Exoc3 Stt3a Plpp3 Paqr7 Cttn Ctps1 Ccnd3 Tfe3 Pabpn1 Otc Ccne2 Faxdc2 Cnot8 Nabp1 Thrap3 Ndnf Matr3
Mafk Kank2 Eif1 Cited2 Anxa5 Actb 1810062G17Rik Ttpa Rab5b Primpol Gbp6 Cpsf6 Casp3 Tomm5 Swap70 Prpf39 Dmxl1 Atf1 Tatdn1 Rora Rabac1 Pigg Ndufb9 Ndufaf1 Echdc3
Tm2d1 Ogfrl1 Usp22 Slc25a36 Pla2g4b Rbm42 Diablo Actn4 Rps8 Hexim1 Tamalin Zfp760 Rnf216 Rnf19a Prickle1 Dpy19l3 Cdkal1 Akap10 Ppp1r3c Myo1d Dpm2 Bcam Atp2c1 Tecpr1 Dyrk2
Cyth1 Calm2 Atxn2 Armc1 Zcchc14 Serinc3 Otud1 Gale Degs1 Asb5 Tspyl1 Trib1 Pik3r3 Nol10 Lemd2 Fus Ctla2a Cnn3 H4c18 Zfp706 Psmd11 Lman1 Chmp1b Zfp113 Kansl3
Tmco1 Gapdh Dtwd2 Ubb Selenow C2cd4b Tex14 Rnf14 Dram2 Cept1 Rap1b Pgrmc1 Abtb1 Zfr Tnrc6c Tcp11l2 Pabpc1 Fbf1 Gpat4 Eif3a Plcxd2 Pih1d1 Myzap Morc3 Fmr1
Aldh16a1 Usp38 Rnf169 H2bc4 H2ac6 Cdkl1 Ublcp1 Pacsin2 Morc2a Mapkapk2 Edn1 Ctnnb1 Akr1a1 Tesk1 Tbpl1 Stk36 Snai1 Rnf25 Pld1 Vapa Trappc8 Rpl34-ps1 Rpl34 Phf21a Mlf2
Gadd45a Mlh1 Lonp2 Epm2aip1 Cd200 Wdr73 Rnf144b Rbms2 Hspa1b Antxr1 Trim23 Trappc13 Sipa1l2 Shld3 Prox1 Krcc1 Ece1 Depdc7 Ywhag Fzd8 Tnrc6b Prkrip1 Naxe Azin1 Tra2b
Garre1 Depp1 Cldn4 Trim32 Stk11 Rassf3 Pbx2 Nisch Neurl1a Maml3 Fos Atp6v1g1 Atf4 Cd276 Arid5a Sumo1 Polk Mcm7 Foxp1 Cert1 Capza2 Ap4m1 Acly Set Selenbp1
Lepr Dclre1b Cat Bicd1 Ap4b1 Zfp830 Pdcd4 Mertk Lalba Cct6b Amz2 Adamts3 Vamp8 Uspl1 Sqstm1 Sod1 Mvd Lcor Cdc42se2 Cavin1 Capn7 Snrnp70 Kctd18 Appbp2 Selenoo
Gnai2 Cul3 Rps15 Rgcc H3c7 H2bc9 Cyb5a Chst8 Uqcrc2 Taf4b Socs3 Mapk14 Ghitm Adgrf1 Spink10 Rnasel Pim1 Nsrp1 Fkbp1a Fbxo38 Stmp1 Ube2s Shisa5 Pnp Amd2
Amd1 Nufip2 Lin52 Ctsh Aldh6a1 Uhmk1 Stip1 Setdb2 Leng8 Gm45935 Cab39l Xrn2 Mtf2 Dexi Copb1 Stxbp4 Rbm14 Gm21992 Cox7c Cox11 Cd300e Zdhhc5 Rb1cc1 Btbd6 Tcta
Rhoa Pafah1b1 Zfp219 Rtcb Gspt1 Anln Matcap2 Rasl11b Prxl2c Klhl24 Kansl2 Dtx2 Arhgap29 Ube3b Stx7 Slc39a14 Lrch1 Kctd10 Gopc Fmo1 Errfi1 Drap1 Cebpb Cdpf1 AI837181
Adissp Zfp213 Rer1 Ppp1r11 Morn1 Itm2b Endou Dhx8 Clcc1 Surf4 Stkld1 Mx2 Ier2 Hibadh Havcr1 Ephb3 Clca3a1 Ccdc9b A130010J15Rik Trpm4 Spen Rcan1 Raly Arhgap28 Ankfy1
Trmt1l Swt1 Smurf2 Smg5 Gmfg Fxr2 Epha2 Ctla2b Col1a1 Atf6 Acbd5 Reep3 Pcnp Ckap2l Arf6 Ska3 Mrpl57 Fdxacb1 Epc1 Cfap68 Smim10l1 Rpl35a Rnf4 Nectin3 Ndufs4
Mob1a Iqcg H4f16 Tob1 Tdrd7 Rpl37a Luc7l Dennd4c Arglu1 Rc3h1 Pgp Olah Npc1 Niban2 F2r Dennd6a Ctdsp1 Atxn7l3b Adam3 Zfp800 Ube2f Supt4a Riok3 Paip2b H4c4
Bltp3b Trp53inp1 Afg2b Plk2 Mknk2 Foxf1 Ccdc88a Zfp94 Thbs1 Rpl27a Rell2 Mrpl1 Ifrd1 Hdac3 Fgfr1 Akap13 Med21 Lsm6 Hhex H1f3 Gabpb1 Dynll2 Copg2 Atg101 Arnt
Wsb1 Tmem175 Gak Ssr3 Rps9 Prkd2 Mysm1 Kif5b Hnrnph1 Dynlt1b Cpeb4 Taf12 Slc25a20 Pon2 Mbd1 Cep83 Cdc5l Laptm4a Bclaf1 Trit1 Sp1 Nedd4 Actr2 Skp1 Pik3cg
Fam204a Zfp874b Skic8 Wdr1 Tob2 Rps2 Nsun3 Mogs Mapk1ip1l Tm9sf2 Snrpg Rhog Rfk Prkab1 Kifc3 Kank3 Cyp1a1 Bloc1s4 B230219D22Rik Nfat5 D2hgdh Cldn2 Bcl2l11 Arhgef6 Polr1f
Son Slc1a5 Npm1 Gart Exo5 Srcap Prlh Mtr Mtch1 Ctbs Cdc16 Ythdf3 Vps37c Myo6 Lbh Cirbp Cfap20 Atf2 Sfpq Prcc Papss1 Ncoa3 Mxd4 Mtg2 Mtch2
